Organism: Schizosaccharomyces pombe
Source: Gene Ontology annotations
Aspect: biological process
Evidence codes: EXP inferred from experiment; IBA biological aspect of ancestor; IC inferred by curator; IDA direct assay; IEA electronic annotation; IGI genetic interaction; IMP mutant phenotype; ISM sequence model; ISO sequence orthology; NAS non-traceable author statement; TAS traceable author statement

Genes annotated directly (75):
- ada2 (SAGA complex subunit Ada2): involved in, IMP PMID:19056896; NAS PMID:19056896; EXP PMID:21642955; IEA; 1 more
- arp42 (SWI/SNF and RSC complex subunit Arp42): involved in, NAS PMID:18622392; IBA
- arp9 (SWI/SNF and RSC complex subunit Arp9): involved in, NAS PMID:18622392; TAS PMID:18622392
- atf1: involved in, IDA PMID:9391101; IBA
- atf21: involved in, EXP (happens during single-celled organism vegetative growth phase) PMID:12161753; IMP (part of regulation of mitotic cell cycle) PMID:17927811; IBA
- atf31: involved in, EXP (happens during single-celled organism vegetative growth phase) PMID:12161753; IMP (part of regulation of mitotic cell cycle) PMID:17927811; IBA
- cbs2 (protein kinase activator): involved in, ISO
- cdc10: involved in, EXP PMID:9755169
- clr6 (class 1 histone deacetylase Clr6): involved in, NAS PMID:37076472
- cti6 (Rpd3L histone deacetylase complex PHD finger subunit Cti6): involved in, NAS PMID:37076472
- cuf2: involved in, IMP (happens during meiosis I cell cycle phase) PMID:22558440; IMP (happens during meiosis II cell cycle phase) PMID:22558440
- deb1: involved in, IDA PMID:11073995
- dep1 (Rpd3L histone deacetylase complex subunit, Sds3-like family protein Dep1): involved in, NAS PMID:37076472
- fft2 (protein Fft2): involved in, IMP PMID:26902262
- fft3 (protein Fft3): involved in, IMP PMID:26902262
- fkh2: involved in, IMP (happens during mitotic cell cycle) PMID:10491317; IBA; IEA
- gcn5 (SAGA complex histone acetyltransferase catalytic subunit Gcn5): involved in, IMP PMID:19056896; NAS PMID:19056896; EXP PMID:21642955
- hfi1 (SAGA complex subunit Hfi1/Ada1): involved in, NAS PMID:19056896; EXP PMID:21642955; IBA
- hsr1: involved in, IMP (happens during cellular response to oxidative stress) PMID:18003976; IEA
- map1: involved in, IMP PMID:2792737
- mei4: involved in, IMP (part of regulation of mitotic cell cycle) PMID:17927811; IBA
- ngg1 (SAGA complex subunit Ngg1/Ada3): involved in, IMP PMID:19056896; NAS PMID:19056896; EXP PMID:21642955; IBA
- nrm1 (protein nrm1): involved in, IMP PMID:17936710
- pcr1: involved in, IMP PMID:8552099; IDA PMID:9391101
- pdp1 (PWWP domain protein Pdp1): involved in, ISO
- phx1: involved in, IMP (has input lys4) PMID:16299000; IBA
- png2 (chromatin modification family protein Png2): involved in, NAS PMID:37076472
- prr1: involved in, IMP (happens during cellular response to oxidative stress) PMID:10348908; IBA
- prw1 (histone chaperone, Clr6 and Rpd3L complex subunit Prw1): involved in, NAS PMID:37076472
- pst1 (Clr6 I prime and Rpd3L histone deacetylase complex subunit Pst1): involved in, NAS PMID:37076472
- pst3 (SIN3 family co-repressor, Clr6 and Rpd3L histone deacetylase complex subunit Pst3): involved in, NAS PMID:37076472
- rct1 (RRM-containing cyclophilin Rct1): involved in, IGI with rpb1 PMID:17339332
- rep1: involved in, IMP (part of regulation of mitotic cell cycle) PMID:17927811
- res1: involved in, IMP (part of regulation of G1/S transition of mitotic cell cycle) PMID:1464317
- res2: involved in, IDA (happens during mitotic cell cycle) PMID:8168485; IDA (happens during meiotic cell cycle) PMID:8168485
- rsv1: involved in, IMP (part of regulation of mitotic cell cycle) PMID:17927811
- rsv2: involved in, IMP (part of regulation of mitotic cell cycle) PMID:17927811
- rxt2 (Clr6 and Rpd3L histone deacetylase complex subunit Rxt2): involved in, IC PMID:19040720; NAS PMID:37076472
- rxt3 (Clr6 and Rpd3L histone deacetylase complex LCCL domain subunit Rxt3): involved in, NAS PMID:37076472
- scp1 (Sre1 cleavage-activating protein Scap Scp1): involved in, NAS PMID:15797383
- sds3 (Clr6 and Rpd3L histone deacetylase complex subunit Sds3): involved in, NAS PMID:37076472
- sep1: involved in, IC (happens during exit from mitosis); IBA
- sgf11 (SAGA complex deubiquitinating submodule subunit Sgf11): involved in, NAS PMID:19056896; EXP PMID:21642955
- sgf29 (SAGA complex subunit Sgf29): involved in, NAS PMID:19056896; EXP PMID:21642955
- sgf73 (SAGA complex deubiquitinating submodule subunit Sgf73): involved in, NAS PMID:19056896; EXP PMID:21642955; IBA
- snf22 (SWI/SNF ATP-dependent chromatin remodeler Snf22): involved in, NAS PMID:18622392
- snf30 (SWI/SNF complex subunit Snf30): involved in, NAS PMID:18622392; TAS PMID:18622392
- snf5 (SWI/SNF complex subunit Snf5): involved in, NAS PMID:18622392; IBA
- snf59 (SWI/SNF complex subunit Snf59): involved in, NAS PMID:18622392; TAS PMID:18622392
- sol1 (SWI/SNF complex subunit Sol1): involved in, NAS PMID:18622392; IBA
- SPOM_SPAC1327.01C: involved in, NAS
- SPOM_SPAC3F10.12C: involved in, ISO
- spt20 (SAGA complex subunit Spt20): involved in, NAS PMID:19056896; EXP PMID:21642955
- spt3 (SAGA complex subunit Spt3): involved in, NAS PMID:19056896; EXP PMID:21642955; IEA
- spt7 (SAGA complex bromodomain subunit Spt7): involved in, NAS PMID:19056896; EXP PMID:21642955; IBA; IEA
- spt8 (SAGA complex subunit Spt8): involved in, NAS PMID:19056896; EXP PMID:21642955; IEA
- sre1: involved in, NAS PMID:15797383
- ssr1 (SWI/SNF and RSC complex subunit Ssr1): involved in, NAS PMID:18622392; TAS PMID:18622392; IEA
- ssr2 (SWI/SNF and RSC complex subunit Ssr2): involved in, NAS PMID:18622392; TAS PMID:18622392; IEA
- ssr3 (SWI/SNF and RSC complex subunit Ssr3): involved in, NAS PMID:18622392; IBA
- ssr4 (SWI/SNF and RSC complex subunit Ssr4): involved in, NAS PMID:18622392; TAS PMID:18622392
- sus1 (SAGA complex deubiquitinating submodule subunit, TREX complex subunit Sus1): involved in, NAS PMID:19056896; EXP PMID:21642955; IBA
- taf10: involved in, NAS PMID:19056896
- taf12: involved in, NAS PMID:19056896
- taf5: involved in, NAS PMID:19056896
- taf6 (TATA-binding protein-associated factor TAF6): involved in, NAS PMID:19056896
- taf9: involved in, NAS PMID:19056896
- teb1 (Myb family telomere binding protein): involved in, EXP PMID:23314747
- tfg3 (TFIID, TFIIF, Ino80, SWI/SNF, and NuA4 complex YEATS family subunit Tfg3): involved in, NAS PMID:18622392; IBA
- thi1: involved in, IMP (has input nmt1; part of positive regulation of thiamine biosynthetic process) PMID:16874521; IEA
- toe2 (protein toe2): involved in, IMP PMID:23695302
- toe3: involved in, IMP PMID:23695302
- tra1 (SAGA complex, phosphatidylinositol pseudokinase subunit Tra1): involved in, NAS PMID:19056896; EXP PMID:21642955
- ubp8 (SAGA complex ubiquitin Ubp8): involved in, NAS PMID:19056896; EXP PMID:21642955
- ubr11 (ubiquitin-protein ligase E3 Ubr11): involved in, IMP (part of regulation of dipeptide transmembrane transport) PMID:22226946

Genes annotated directly: involved in, IEA; IBA (10):
epl1 klf1 med14 med20 med6 med8 pmc4 SPOM_SPAC11D3.17 srb4 zas1

Genes annotated directly: involved in, IEA (38):
cbf11, cbf12, cka1, dis2, fcp1, fep1, fhl1, fil1, gaf1, kti12, lcp1, lsc1, mat1-Mc, mat3-Mc, mcs2, med1, med10, med11, med13, med15, med18, med7, ntu1, ntu2, pch1,
prp40, rox3, SPOM_SPAC11D3.11C, SPOM_SPCC757.04, SPOM_SPCC777.02, spt5, srb10, srb11, srb6, srb8, ssu72, thi5, toe1

Genes annotated directly: involved in, IBA (34):
- ace2
- alp13 (Clr6 histone deacetylase complex, chromodomain subunit Alp13/Eaf3)
- alp5 (chromatin-remodeling complex subunit Arp4)
- cph1 (Clr6 histone deacetylase-associated PHD protein-1 Cph1)
- cph2 (Clr6 histone deacetylase-associated PHD protein-2 Cph2)
- eaf7 (NuA4 histone acetyltransferase complex subunit Eaf7)
- gsf1 (protein gsf1)
- hsf1
- ifh1 (TOR signaling pathway transcriptional corepressor Ifh1)
- laf1 (clr6 L-associated factor 1 Laf1)
- laf2 (Clr6-associated factor 2 Laf2)
- med31 (mediator complex subunit Med31)
- mga2
- moc3
- mst1 (histone acetyltransferase, KAT5 family Mst1)
- mst2 (histone acetyltransferase Mst2)
- nto1 (histone acetyltransferase complex subunit Nto1)
- php3 (CCAAT-binding factor complex subunit Php3)
- php5 (CCAAT-binding factor complex histone fold subunit Php5)
- prf1
- prz1
- rsc58 (RSC complex subunit Rsc58)
- rst2
- rvb1 (chaperone, AAA family ATPase Rvb1)
- rvb2 (chaperone, AAA family ATPase Rvb2)
- sak1
- sfh1 (RSC complex subunit Sfh1)
- srb7 (mediator complex subunit Med21)
- ste11
- swd3 (Set1C complex WD repeat protein Swd3)
- whi5 (cell cycle transcriptional repressor Whi5)
- yaf9 (NuA4 and Swr1 complex YEATS family subunit Yaf9)
- yox1 (MBF complex corepressor Yox1)
- zip1

Genes annotated directly: involved in, ISM (10):
grt1, mca1, rtr1, SPOM_SPAC1F7.11C, SPOM_SPAC25B8.11, SPOM_SPAC2H10.01, SPOM_SPBC16G5.17, SPOM_SPBC530.11C, SPOM_SPBC56F2.05C, SPOM_SPCC320.03

Complexes and other annotated entities (6):
- RPD3L histone deacetylase complex: involved in, NAS PMID:37076472
- SAGA complex: involved in, NAS PMID:19056896
- bZIP transcription factor complex, atf1-pcr1: involved in, IDA PMID:9391101
- Positive transcription elongation factor B complex, cdk9-pch1: involved in, IEA
- SREBP-SCAP transcription regulator complex: involved in, NAS PMID:15797383
- SWI/SNF chromatin remodelling complex: involved in, NAS PMID:18622392

Further genes annotated to more specific terms (97):
adn2, adn3, ams2, caf1, ccr4, cdc73, cdk11, cdk9, cha4, chk1, ckb1, cmk1, csk1, cuf1, cyr1, dal81, esc1, fft1, fra1, fra2, gad8, git11, git5, gpa2, grx4,
gti1, hhp2, hif2, hip3, hst4, ldb1, lkh1, loz1, lsg1, lsk1, mat1-Mi, mbf1, mbx1, mbx2, mcs6, med9, mks1, mot2, mtf1, ncb2, not1, not2, not3, nrd1, nro1,
pap1, pat1, pho7, php2, php4, pin1, pka1, plo1, pmc3, pmk1, prt1, psr1, pst2, rcd1, reb1, rep2, rpt4, scr1, sfp1, snf21, SPOM_SPAC26H5.09C, SPOM_SPAC29B12.11C, SPOM_SPAC3C7.04, SPOM_SPAC3H8.08C, SPOM_SPBC115.03,
SPOM_SPBC1348.12, SPOM_SPBC1773.12, SPOM_SPBC1773.16C, SPOM_SPBC215.06C, SPOM_SPCC18.03, SPOM_SPCC417.09C, SPOM_SPCC965.10, sre2, ssn6, ssp2, stb3, sty1, sub1, swc4, tfg1, toe4, tor1, tor2, tpx1, tup11, tup12, txl1

GO term: regulation of transcription by RNA polymerase II
Any process that modulates the frequency, rate or extent of transcription mediated by RNA polymerase II.
Identifier: GO:0006357
Synonyms: regulation of transcription from Pol II promoter; regulation of transcription from RNA polymerase II promoter
Parent terms: is a regulation of DNA-templated transcription
Regulates: regulates transcription by RNA polymerase II
Child terms with annotated genes: negative regulation of transcription by RNA polymerase II (62); positive regulation of transcription by RNA polymerase II (135); regulation of transcription initiation by RNA polymerase II (24); regulation of ribosomal protein gene transcription by RNA polymerase II (4)
